microRNA set: regulation of insulin-like growth factor receptor signaling pathway
Species: Mus musculus
Database: miEAA, miRPathDB GO Biological process mature

microRNAs (2):
mmu-miR-664-3p, mmu-miR-503-5p
